# anterior crista

Organism: Danio rerio
Source: Alliance of Genome Resources curated wild-type expression
Aspect: zebrafish anatomy

Patch of thickened, pseudostratified epithelium that is associated with the anterior semicircular canal. It consists of regular arrays of sensory hair cells interspersed with supporting cells. The anterior crista has its own characteristic shape and polarity pattern. (See Anatomical Atlas entry for sensory patches of the ear by T. Whitfield.)

Genes expressed here (25):
- agr2 (anterior gradient 2): (Larval:Protruding-mouth, RNA in situ) PMID:24768923
- aldh1a3 (aldehyde dehydrogenase 1 family, member A3): (Larval:Day 4, RNA in situ) PMID:18178530; (Larval:Protruding-mouth, RNA in situ) PMID:18178530; 1 more
- anos1a (anosmin 1a): (Adult, immunohistochemistry) PMID:17064968
- anos1b (anosmin 1b): (Adult, immunohistochemistry) PMID:17064968
- atf5a (activating transcription factor 5a): (Larval:Day 5, RNA in situ) PMID:32663618; (Larval:Protruding-mouth, RNA in situ) PMID:32663618
- atf5b (activating transcription factor 5b): (Larval:Protruding-mouth, RNA in situ) PMID:32663618; (Larval:Day 5, RNA in situ) PMID:32663618
- bmp4 (bone morphogenetic protein 4): (Larval:Day 4, RNA in situ) PMID:18178530; (Larval:Protruding-mouth, RNA in situ) PMID:24811980; 1 more
- clrn1 (clarin 1): (Larval:Day 4, immunohistochemistry) PMID:25365995
- fat1a (FAT atypical cadherin 1a): (Larval:Day 6, RNA in situ) PMID:15749076
- gfi1aa (growth factor independent 1A transcription repressor a): (Larval:Protruding-mouth, RNA in situ) PMID:32814237
- gfi1ab (growth factor independent 1A transcription repressor b): (Larval:Protruding-mouth, RNA in situ) PMID:32814237
- mgat5 (alpha-1,6-mannosylglycoprotein 6-beta-N-acetylglucosaminyltransferase): (Larval:Day 5, RNA in situ) PMID:27795824
- msx3 (muscle segment homeobox 3): (Larval:Protruding-mouth, RNA in situ) PMID:15604103; (Larval:Day 4, RNA in situ) PMID:18178530
- myo7aa (myosin VIIAa): (Larval:Day 4, RNA in situ) PMID:21177342
- ntrk2b (neurotrophic tyrosine kinase, receptor, type 2b): (Adult, immunohistochemistry) PMID:32806650
- otog (otogelin): (Larval:Day 4, RNA in situ) PMID:25758224; (Larval:Day 4, RNA in situ) PMID:36092694
- seta (SET nuclear proto-oncogene a): (Larval:Day 5, RNA in situ) PMID:27754889
- setb (SET nuclear proto-oncogene b): (Larval:Day 5, RNA in situ) PMID:27754889
- smpx (small muscle protein X-linked): (Larval:Day 5, immunohistochemistry) PMID:32197943
- sox10 (SRY-box transcription factor 10): (Larval:Protruding-mouth, RNA in situ) PMID:24768923
- tmc1 (transmembrane channel-like 1): (Larval:Day 4, RNA in situ) PMID:25114259
- tmc2a (transmembrane channel-like 2a): (Larval:Day 5, RNA in situ) PMID:25114259
- trpv4 (transient receptor potential cation channel, subfamily V, member 4): (Adult, immunohistochemistry) PMID:21678526
- ush1c (Usher syndrome 1C): (Larval:Protruding-mouth, immunohistochemistry) PMID:21757509; (Larval:Day 5, RNA in situ) PMID:21757509
- zpld1a (zona pellucida-like domain containing 1a): (Larval:Day 4, RNA in situ) PMID:21829695; (Larval:Protruding-mouth, RNA in situ) PMID:35753015

Identifier: ZFA:0000619
Synonyms: ac; anterior crista ampullaris; anterior cristae; anterior semicircular canal sensory patch; anterior semicircular canal sensory patches; rostral crista
Parent terms: is a anatomical entity; is a otic epithelium; part of anterior semicircular canal
